# nephric duct development (GO:0072176)

Organism: Danio rerio
Source: FishEnrichr library GO Biological Process 2018
Set type: genes annotated to a Gene Ontology biological process

Genes (10):
- kirrel2 (kirre like nephrin family adhesion molecule 2)
- lhx1a (LIM homeobox 1a)
- rbpja (recombination signal binding protein for immunoglobulin kappa J region a)
- mib1 (MIB E3 ubiquitin protein ligase 1)
- rbpjb (recombination signal binding protein for immunoglobulin kappa J region b)
- yap1 (Yes1 associated transcriptional regulator)
- atp6v0d1 (ATPase H+ transporting V0 subunit d1)
- vhl (von Hippel-Lindau tumor suppressor)
- wt1a (WT1 transcription factor a)
- kirrel1b (kirre like nephrin family adhesion molecule 1b)
